Organism: Caenorhabditis elegans
Source: Gene Ontology annotations
Aspect: molecular function
Evidence codes: IEA electronic annotation

Genes annotated directly (1):
- ipp-5 (inositol-polyphosphate 5-phosphatase;putative type I inositol 1,4,5-trisphosphate 5-phosphatase): enables, IEA

GO term: inositol-1,3,4,5-tetrakisphosphate 5-phosphatase activity
Catalysis of the reaction: 1D-myo-inositol 1,3,4,5-tetrakisphosphate + H2O = 1D-myo-inositol 1,3,4-trisphosphate + phosphate.
Identifier: GO:0052659
Synonyms: D-myo-inositol (1,3,4,5)-polyphosphate 5-phosphatase activity; Ins(1,3,4,5)P(4) 5-phosphatase activity; Ins(1,3,4,5)P4 5-phosphatase activity
Parent terms: is a inositol-polyphosphate 5-phosphatase activity; is a inositol tetrakisphosphate phosphatase activity
